MRNA Metabolic Process (GO:0016071)
Homo sapiens, Enrichr library GO Biological Process 2026

Set type: genes annotated to a Gene Ontology biological process
Resource: http://www.geneontology.org/

Genes (128):
NUDT16 U2AF2 ATXN2L METTL3 CMTR1 PRPF3 SF3B4 PRMT9 NCBP1 DCP2 ADARB1 TCERG1 CPSF6 LSM6 SLFN14 NOCT SND1 AGO4 DIS3L USP39 CBLL1 HNRNPA2B1 PCBP2 CNOT10 ALYREF
RBM8A PRKACA WTAP NANOS2 PTBP1 DHX15 MTDH NUDT16L1 NSUN2 NOP58 SFPQ RPUSD3 TRMT6 PCBP3 PNPT1 PABPC3 EXOSC3 APOBEC1 AKAP8L SNU13 FASTKD4 EREG LSM2 TRMT61B EXOSC9
PCIF1 LSM1 LSM3 SRSF9 VIRMA METTL14 EIF4A3 SYNCRIP U2AF1 ZC3H13 HIPK3 PPARGC1A DXO SRSF5 SRSF2 ELAVL4 AGO3 RNH1 NOP56 TRMT61A ADAR H2AB1 TRMT10C SF3A2 SRRM4
MAGOH FBLL1 CELF1 SF3A1 SRSF1 TRUB2 NUDT12 KHDRBS1 SON ERN1 FBL NCBP2 IRF3 DCP1A HNRNPR GEMIN2 HSPA1B HNRNPA0 KIN MYG1 SRSF11 SRSF7 TP53 HNRNPAB PRPF8
SRSF4 DCPS EXOSC5 XRN1 MBLAC1 H2AB2 METTL16 ZFP36L2 RIDA BICC1 NUDT21 PRPF18 CNOT3 HSPA1A SCAF11 METTL8 YTHDF2 SF3A3 SSB NONO KHSRP LSM5 ZFP36 A1CF DDX5
SF3B2 CHD8 DIS3L2
